Organism: Danio rerio
Source: FishEnrichr library Phenotype GeneRIF
Set type: genes linked to the term through PubMed papers that mention both

Genes (10):
prkci, ntn5, nsfa, robo2, rtn4b, ldb1b, slit3, slit2, kidins220b, dcc

Gene list: neuron projection morphogenesis
